Organism: Homo sapiens
Source: GenCC gene-disease validity submissions

Genes (1):
- RPL13 (ribosomal protein L13): limited (autosomal dominant, Ambry Genetics); strong (autosomal dominant, Labcorp Genetics (formerly Invitae)) PMID:31630789 PMID:32916022; strong (autosomal dominant, PanelApp Australia) PMID:31630789; limited (autosomal dominant, G2P) PMID:31630789

Disease: spondyloepimetaphyseal dysplasia, Isidor-Toutain type
Identifier: MONDO:0032885
